# ORC2 (origin recognition complex subunit 2) (part 3 of 3)

Organism: Homo sapiens
Source: TFLink, small- and large-scale evidence

Targets, continued:
REEP4, REL, RELA, RELL1, RELL2, RELT, REPIN1, RER1, RERE, RESF1, REST, RETREG2, RETSAT, REV3L, REX1BD, REXO1, REXO4, RFC1, RFC2, RFC4, RFC5, RFESD, RFFL, RFK, RFT1,
RFWD3, RFX1, RFX2, RFX3, RFX5, RFX7, RFXANK, RFXAP, RGCC, RGL1, RGS14, RGS2, RGS20, RGS5, RGS9, RGSL1, RHAG, RHBDD1, RHBDD3, RHBDF1, RHBDL1, RHCE, RHEB, RHEBL1, RHOBTB1,
RHOBTB3, RHOC, RHOF, RHOG, RHOT2, RHPN2, RIBC1, RIC1, RIC8A, RIC8B, RICTOR, RIDA, RIF1, RIGI, RILP, RIMOC1, RIN1, RING1, RIOK2, RIOK3, RIOX1, RIPK1, RIPK2, RIPOR3, RIT1,
RITA1, RLF, RLIG1, RLN3, RMC1, RMDN3, RMI2, RMND1, RMND5B, RMP64, RNASE1, RNASE4, RNASEH1, RNASEK, RNASEK-C17orf49, RND1, RND2, RNF10, RNF103, RNF11, RNF114, RNF122, RNF123, RNF138, RNF139,
RNF14, RNF141, RNF145, RNF146, RNF166, RNF168, RNF169, RNF183, RNF185, RNF187, RNF19A, RNF19B, RNF2, RNF20, RNF213, RNF214, RNF215, RNF216, RNF217, RNF220, RNF227, RNF25, RNF26, RNF34, RNF38,
RNF40, RNF41, RNF43, RNF44, RNF6, RNF8, RNFT1, RNFT2, RNMT, RNPEP, RNPEPL1, RNPS1, RO60, ROCK1, ROCK2, ROPN1L, ROR2, RPA2, RPAP1, RPAP2, RPAP3, RPF2, RPGR, RPGRIP1L, RPIA,
RPL10, RPL10A, RPL11, RPL12, RPL13A, RPL14, RPL15, RPL17, RPL17-C18orf32, RPL18, RPL18A, RPL22, RPL23A, RPL24, RPL26L1, RPL27, RPL27A, RPL29, RPL3, RPL30, RPL31, RPL32, RPL35A, RPL36A, RPL36A-HNRNPH2,
RPL36AL, RPL37, RPL37A, RPL38, RPL4, RPL41, RPL6, RPL7, RPL7A, RPL7L1, RPL9, RPLP0, RPN2, RPP14, RPP21, RPP38, RPP40, RPRD1A, RPRD1B, RPS10, RPS10-NUDT3, RPS12, RPS13, RPS15, RPS15A,
RPS16, RPS17, RPS19, RPS19BP1, RPS2, RPS20, RPS23, RPS27, RPS27A, RPS27L, RPS29, RPS3, RPS3A, RPS4X, RPS5, RPS6, RPS6KA4, RPS6KA5, RPS6KB2, RPS6KC1, RPS7, RPS9, RPTOR, RPUSD1, RPUSD2,
RPUSD4, RRAGA, RRAGB, RRAGC, RRAS, RRBP1, RREB1, RRM1, RRM2B, RRN3, RRP15, RRP1B, RRP36, RRP8, RRS1, RSAD1, RSAD2, RSBN1L, RSF1, RSL1D1, RSL24D1, RSPH1, RSPH14, RSPH4A, RSPRY1,
RSRC1, RSRC2, RSRP1, RTBDN, RTCB, RTEL1, RTEL1-TNFRSF6B, RTF1, RTF2, RTKN, RTL10, RTL8A, RTL8C, RTN3, RTN4, RTP3, RTRAF, RTTN, RUBCN, RUFY2, RUFY3, RUMY1, RUMY2, RUNDC1, RUNX1T1,
RUSC2, RUSF1, RUVBL1, RUVBL2, RWDD1, RWDD2A, RWDD2B, RWDD3, RWDD4, RXRA, RXRB, RXYLT1, RYR1, S100A11, S100A2, S100A4, S100PBP, S100Z, S1PR5, SAAL1, SAC3D1, SACK1A, SACK1D, SACK1F, SACK1G,
SAE1, SAFB, SAFB2, SAG, SALL2, SAMD10, SAMD11, SAMD4A, SAMD4B, SAMD8, SAMHD1, SAMM50, SAMSN1, SAMTOR, SANBR, SAP130, SAP30, SAP30BP, SAP30L, SAR1A, SAR1B, SART1, SART3, SASS6, SAT1,
SAT2, SAV1, SAXO1, SAXO2, SAXO5, SAXO6, SBDS, SBF2, SBNO1, SBNO2, SC5D, SCAF1, SCAF11, SCAF8, SCAI, SCAMP1, SCAMP3, SCAMP4, SCAMP5, SCAND3, SCAP, SCARB1, SCD, SCFD1, SCFD2,
SCG3, SCG5, SCGB1A1, SCIN, SCLT1, SCMH1, SCML2, SCN1A, SCN4A, SCN4B, SCN7A, SCN9A, SCNM1, SCO1, SCP2, SCPEP1, SCRIB, SCRN3, SCUBE1, SCYL1, SCYL2, SDAD1, SDCBP, SDE2, SDHAF1,
SDHAF2, SDHAF4, SDHB, SDHC, SDHD, SDK2, SDR39U1, SDSL, SEC11A, SEC13, SEC14L1, SEC14L2, SEC14L4, SEC22A, SEC22B, SEC22C, SEC23B, SEC23IP, SEC24B, SEC24C, SEC24D, SEC31A, SEC61A1, SEC61A2, SEC61B,
SEC61G, SEC62, SEC63, SECISBP2, SECISBP2L, SECTM1, SEH1L, SEL1L, SELENBP1, SELENOF, SELENOH, SELENOI, SELENOK, SELENOM, SELENOT, SEM1, SEMA3C, SEMA3F, SEMA4B, SEMA4F, SEMA6C, SENP1, SENP2, SENP7, SEPHS1,
SEPSECS, SEPTIN11, SEPTIN2, SEPTIN5, SEPTIN7, SEPTIN9, SERAC1, SERBP1, SERF2, SERGEF, SERHL2, SERINC1, SERINC3, SERINC5, SERP1, SERPINB1, SERPINB6, SERPINB9, SERPINC1, SERPINE1, SERPINF1, SERPINH1, SERPINI1, SERTAD2, SERTAD3,
SESN1, SESN2, SESN3, SET, SETD2, SETD4, SETD5, SETD9, SETDB1, SETDB2, SETX, SF1, SF3A1, SF3A3, SF3B1, SF3B2, SF3B3, SF3B4, SF3B5, SF3B6, SFI1, SFN, SFPQ, SFRP5, SFSWAP,
SFT2D3, SFTA2, SFXN2, SFXN5, SGIP1, SGK2, SGK3, SGMS1, SGO1, SGO2, SGPL1, SGSM2, SGSM3, SGTA, SH2B1, SH2B3, SH2D2A, SH2D3A, SH2D5, SH2D6, SH3BGR, SH3BGRL, SH3BGRL3, SH3BP5L, SH3GL1,
SH3GL3, SH3RF2, SH3TC1, SH3YL1, SHARPIN, SHB, SHBG, SHC4, SHF, SHISA5, SHLD1, SHLD2, SHMT1, SHMT2, SHOC2, SHPRH, SHQ1, SHROOM1, SIAE, SIAH2, SIDT2, SIGLEC6, SIK2, SIKE1, SIL1,
SIN3A, SIN3B, SIPA1, SIPA1L1, SIRAL1, SIRAL2, SIRT1, SIRT2, SIRT3, SIRT4, SIRT5, SIRT6, SIRT7, SIVA1, SIX4, SIX5, SKA1, SKA3, SKAP2, SKI, SKIC2, SKIC3, SKIC8, SKIL, SKP1,
SKP2, SLC10A3, SLC10A4, SLC10A7, SLC12A2, SLC12A4, SLC12A6, SLC12A8, SLC14A1, SLC16A1, SLC16A13, SLC16A3, SLC18B1, SLC1A5, SLC20A1, SLC22A11, SLC22A13, SLC22A23, SLC22A4, SLC23A1, SLC24A1, SLC25A10, SLC25A12, SLC25A13, SLC25A14,
SLC25A16, SLC25A17, SLC25A18, SLC25A20, SLC25A21, SLC25A22, SLC25A23, SLC25A25, SLC25A26, SLC25A28, SLC25A32, SLC25A33, SLC25A36, SLC25A37, SLC25A38, SLC25A39, SLC25A4, SLC25A42, SLC25A45, SLC25A46, SLC25A5, SLC25A51, SLC25A53, SLC26A1, SLC26A10P,
SLC26A11, SLC26A2, SLC26A9, SLC27A1, SLC27A2, SLC27A3, SLC27A5, SLC29A1, SLC29A3, SLC2A1, SLC2A3, SLC2A4, SLC2A4RG, SLC2A8, SLC30A1, SLC30A10, SLC30A5, SLC30A6, SLC31A1, SLC33A1, SLC35A3, SLC35A4, SLC35B1, SLC35B4, SLC35C1,
SLC35E1, SLC35E2A, SLC35E3, SLC35F2, SLC35F5, SLC35H1, SLC36A1, SLC36A4, SLC38A1, SLC38A12, SLC38A2, SLC38A5, SLC38A7, SLC38A8, SLC38A9, SLC39A1, SLC39A10, SLC39A11, SLC39A13, SLC39A3, SLC39A7, SLC39A8, SLC3A2, SLC40A1, SLC41A1,
SLC41A2, SLC43A1, SLC44A1, SLC45A4, SLC48A1, SLC49A3, SLC49A4, SLC4A1, SLC4A1AP, SLC4A2, SLC4A9, SLC50A1, SLC5A3, SLC60A2, SLC61A1, SLC66A1, SLC66A3, SLC68A1, SLC6A6, SLC7A11, SLC7A6OS, SLC7A7, SLC7A8, SLC8A2, SLC9A1,
SLC9A5, SLC9A6, SLC9A8, SLC9B1, SLCO2B1, SLF1, SLF2, SLFN13, SLIRP, SLMAP, SLTM, SLU7, SLX4IP, SLX9, SMAD3, SMAD4, SMAD5, SMAD6, SMAD7, SMAP1, SMAP2, SMARCA2, SMARCA4, SMARCA5, SMARCAD1,
SMARCC1, SMARCC2, SMARCD1, SMARCD2, SMC1A, SMC3, SMC4, SMC5, SMC6, SMCHD1, SMCO1, SMCO4, SMCR8, SMDT1, SMG1, SMG5, SMG7, SMG8, SMG9, SMIM10, SMIM10L1, SMIM10L2A, SMIM10L2B, SMIM12, SMIM14,
SMIM20, SMIM26, SMIM30, SMIM7, SMIM8, SMPD1, SMPD2, SMPD4, SMTN, SMU1, SMURF1, SMYD2, SMYD3, SMYD5, SNAI3, SNAP23, SNAP29, SNAP47, SNAPC2, SNAPC3, SNAPC4, SNAPC5, SNAPIN, SNCG, SND1,
SNF8, SNIP1, SNPH, SNRNP25, SNRNP27, SNRNP35, SNRNP40, SNRNP48, SNRPA, SNRPB, SNRPB2, SNRPC, SNRPD3, SNRPE, SNRPF, SNTB2, SNU13, SNX1, SNX12, SNX14, SNX16, SNX17, SNX18, SNX24, SNX25,
SNX27, SNX29, SNX3, SNX4, SNX8, SNX9, SOAT1, SOCS2, SOCS3, SOCS4, SOCS5, SOCS6, SOCS7, SOD2, SON, SORBS1, SORD, SORT1, SOS1, SOX6, SOX7, SP1, SP100, SP110, SP2,
SP3, SP5, SP7, SP8, SPA17, SPACA3, SPACA5, SPACA6, SPAG17, SPAG4, SPAG6, SPAG9, SPART, SPAST, SPATA2, SPATA20, SPATA24, SPATA2L, SPATA7, SPATS2, SPC24, SPC25, SPCS2, SPCS3, SPDYC,
SPECC1, SPEN, SPG11, SPHK2, SPI1, SPIDR, SPIN2B, SPIN4, SPINDOC, SPINK4, SPIRE2, SPMIP8, SPNS1, SPOCD1, SPON2, SPOP, SPOPL, SPPL2A, SPRED1, SPRED2, SPRED3, SPRING, SPRY1, SPRY2, SPRYD4,
SPRYD7, SPSB3, SPTAN1, SPTB, SPTBN1, SPTBN2, SPTBN4, SPTBN5, SPTLC1, SPTLC2, SPTSSA, SQLE, SQSTM1, SRA1, SRBD1, SRCAP, SRD5A1, SREBF1, SREBF2, SREK1IP1, SRFBP1, SRGAP2, SRGAP2C, SRGAP3, SRI,
SRM, SRP14, SRP19, SRP54, SRP72, SRP9, SRPK1, SRPK3, SRRM1, SRRM2, SRRM3, SRRM5, SRRT, SRSF10, SRSF11, SRSF2, SRSF3, SRSF4, SRSF7, SRXN1, SS18, SS18L2, SSB, SSBP1, SSBP2,
SSBP3, SSH1, SSNA1, SSR1, SSR3, SSR4, SSRP1, ST13, ST3GAL3, ST3GAL5, ST6GAL1, ST6GALNAC1, ST7, ST7L, ST8SIA1, ST8SIA4, ST8SIA6, STAG1, STAG2, STAG3, STAM, STAMBP, STAP2, STAR, STARD10,
STARD3NL, STARD4, STARD5, STARD6, STARD7, STAT1, STAT2, STAT3, STAT6, STAU2, STC2, STEEP1, STIL, STIM1, STIM2, STIMATE, STIMATE-MUSTN1, STING1, STK10, STK11IP, STK16, STK17A, STK17B, STK26, STK3,
STK36, STK38, STK4, STK40, STKLD1, STMN1, STMN3, STMP1, STN1, STOM, STOML1, STOML2, STPG1, STRADA, STRAP, STRIP1, STRIP2, STRN3, STRN4, STT3A, STT3B, STUB1, STX10, STX12, STX16,
STX16-NPEPL1, STX1A, STX2, STX3, STX4, STX5, STX6, STX7, STXBP2, STXBP3, STXBP4, STXBP5, STYK1, STYXL1, SUB1, SUCLG1, SUDS3, SUGCT, SUGP1, SUGP2, SUGT1, SULT2A1, SULT2B1, SULT6B1, SUMF1,
SUMF2, SUMO1, SUMO2, SUMO3, SUN2, SUOX, SUPT4H1, SUPT5H, SUPT7L, SURF4, SURF6, SUSD1, SUSD3, SUV39H1, SUV39H2, SUZ12, SVBP, SVIP, SWI5, SWT1, SYAP1, SYCE2, SYCE3, SYCN, SYCP2,
SYCP2L, SYDE2, SYF2, SYMPK, SYNC, SYNCRIP, SYNPO, SYNRG, SYP, SYPL1, SYS1, SYS1-DBNDD2, SYT17, SYT5, SYT7, SYVN1, SZRD1, SZT2, TAB1, TAB2, TAB3, TACC3, TACO1, TACR1, TADA1,
TADA2B, TAF1, TAF10, TAF11, TAF12, TAF13, TAF15, TAF1A, TAF1B, TAF1C, TAF1D, TAF2, TAF3, TAF4B, TAF5, TAF6, TAF6L, TAF8, TAFA2, TAGLN2, TAL1, TAMALIN, TAMM41, TANC1, TANGO6,
TANK, TAOK1, TAOK2, TAOK3, TAP2, TAPBP, TAPT1, TARBP1, TARBP2, TARDBP, TARS1, TARS2, TARS3, TAS1R1, TAS2R14, TASOR2, TASP1, TATDN1, TATDN3, TAX1BP1, TBC1D10B, TBC1D12, TBC1D14, TBC1D15, TBC1D19,
TBC1D20, TBC1D22B, TBC1D23, TBC1D24, TBC1D31, TBC1D32, TBC1D4, TBC1D5, TBC1D8, TBC1D8B, TBCA, TBCB, TBCCD1, TBCD, TBCE, TBCEL, TBCK, TBL1X, TBL1XR1, TBL2, TBL3, TBP, TBPL1, TBX18, TBX3,
TBX6, TBXAS1, TCAIM, TCEA1, TCEA2, TCEANC2, TCF19, TCF25, TCF3, TCF4, TCF7, TCF7L2, TCFL5, TCHP, TCIRG1, TCOF1, TCP10L, TCP11L2, TCTN1, TCTN3, TDG, TDH, TDP1, TDP2, TDRD3,
TDRD7, TDRKH, TEAD1, TEC, TECPR1, TECPR2, TECR, TEDC1, TEDC2, TEF, TEFM, TELO2, TEN1, TENT2, TENT5C, TEP1, TEPSIN, TERF1, TERF2, TERF2IP, TES, TESK2, TESMIN, TET1, TET2,
TEX10, TEX14, TEX2, TEX22, TEX261, TEX30, TEX9, TFAM, TFB1M, TFB2M, TFDP2, TFE3, TFEB, TFG, TFIP11, TFPI, TFPT, TFR2, TFRC, TGDS, TGFB2, TGFBR1, TGFBR3, TGIF1, TGOLN2,
THADA, THAP1, THAP11, THAP12, THAP3, THAP5, THAP6, THBS2, THBS3, THEM4, THOC2, THOC5, THOC6, THOP1, THPO, THRA, THUMPD3, THYN1, TIAL1, TICAM2, TICRR, TIGAR, TIGD1, TIGD2, TIGD4,
TIGD6, TIGD7, TIMELESS, TIMM10, TIMM10B, TIMM17A, TIMM21, TIMM22, TIMM23B, TIMM29, TIMM50, TIMM8A, TIMM8B, TIMM9, TIMMDC1, TIMP1, TINF2, TIPARP, TIPE1, TIPIN, TJP1, TJP3, TK1, TK2, TKFC,
TKT, TLCD1, TLCD3B, TLE2, TLE3, TLE4, TLE6, TLK1, TLK2, TLN2, TLR1, TLR10, TLR5, TM2D3, TM4SF19, TM9SF2, TM9SF3, TM9SF4, TMBIM1, TMC6, TMCC1, TMCC2, TMCC3, TMCO1, TMCO6,
TMED2, TMED4, TMED5, TMED7, TMED9, TMEM100, TMEM101, TMEM102, TMEM106C, TMEM107, TMEM108, TMEM116, TMEM120A, TMEM123, TMEM126A, TMEM126B, TMEM127, TMEM128, TMEM129, TMEM131L, TMEM134, TMEM135, TMEM138, TMEM140, TMEM141,
TMEM144, TMEM145, TMEM147, TMEM14A, TMEM14B, TMEM161B, TMEM164, TMEM165, TMEM167B, TMEM168, TMEM17, TMEM170A, TMEM177, TMEM179B, TMEM18, TMEM183A, TMEM184C, TMEM186, TMEM191C, TMEM198, TMEM203, TMEM205, TMEM216, TMEM217, TMEM218,
TMEM222, TMEM223, TMEM230, TMEM231, TMEM232, TMEM233, TMEM234, TMEM237, TMEM242, TMEM243, TMEM245, TMEM247, TMEM248, TMEM250, TMEM256, TMEM256-PLSCR3, TMEM258, TMEM259, TMEM260, TMEM263, TMEM266, TMEM268, TMEM269, TMEM273, TMEM33,
TMEM35B, TMEM37, TMEM38A, TMEM39A, TMEM39B, TMEM41A, TMEM41B, TMEM43, TMEM44, TMEM50A, TMEM50B, TMEM51, TMEM52, TMEM60, TMEM62, TMEM63B, TMEM64, TMEM65, TMEM67, TMEM69, TMEM79, TMEM87A, TMEM87B, TMEM9, TMEM91,
TMEM97, TMEM9B, TMF1, TMIGD3, TMOD3, TMPO, TMPPE, TMPRSS11F, TMPRSS4, TMT1A, TMT1B, TMTC3, TMUB1, TMX1, TMX2, TMX3, TMX4, TNFAIP1, TNFAIP3, TNFRSF10A, TNFRSF10B, TNFRSF10C, TNFRSF14, TNFRSF19, TNFRSF21,
TNFRSF8, TNFRSF9, TNFSF9, TNIK, TNK2, TNKS, TNKS2, TNNI3K, TNNT1, TNPO1, TNPO2, TNPO3, TNRC6A, TNRC6B, TNRC6C, TNS1, TNS3, TOB1, TOB2, TOGARAM1, TOM1L2, TOMM20, TOMM22, TOMM34, TOMM40L,
TOMM6, TOMM70, TOP1, TOP1MT, TOP2B, TOP3A, TOP3B, TOR1A, TOR1AIP2, TOR1B, TOR2A, TOR4A, TOX4, TP53, TP53BP1, TP53BP2, TP53I3, TP53INP2, TP53RK, TPCN1, TPD52L1, TPD52L2, TPGS1, TPGS2, TPH2,
TPM1, TPM4, TPMT, TPP1, TPP2, TPRA1, TPRG1L, TPRKB, TPRN, TPT1, TRA2A, TRABD, TRADD, TRAFD1, TRAIP, TRAJ23, TRAJ7, TRAK1, TRAK2, TRAM1, TRAM2, TRANK1, TRAP1, TRAPPC1, TRAPPC11,
TRAPPC14, TRAPPC2, TRAPPC2B, TRAPPC2L, TRAPPC3, TRAPPC6A, TRAPPC6B, TRAPPC8, TRAPPC9, TRDMT1, TREML2, TREX1, TRGV5, TRIAP1, TRIB1, TRIB3, TRIM11, TRIM14, TRIM2, TRIM24, TRIM25, TRIM27, TRIM28, TRIM29, TRIM33,
TRIM35, TRIM36, TRIM37, TRIM39, TRIM4, TRIM44, TRIM46, TRIM5, TRIM58, TRIM6, TRIM6-TRIM34, TRIM62, TRIM65, TRIM68, TRIM69, TRIP11, TRIP4, TRIP6, TRIQK, TRIR, TRIT1, TRMO, TRMT1, TRMT10B, TRMT10C,
TRMT11, TRMT112, TRMT13, TRMT1L, TRMT2A, TRMT44, TRMT6, TRNAU1AP, TROAP, TRPA1, TRPC1, TRPC4AP, TRPM4, TRPM7, TRPV2, TRUB1, TSC1, TSC2, TSC22D1, TSC22D2, TSC22D4, TSEN15, TSEN54, TSFM, TSG101,
TSGA10, TSKU, TSLIG1, TSLIG2, TSLIG3A, TSLIG3B, TSLIG3C, TSLP, TSN, TSNAXIP1, TSPAN10, TSPAN12, TSPAN13, TSPAN14, TSPAN17, TSPAN18, TSPAN31, TSPAN32, TSPAN4, TSPOAP1, TSPYL1, TSPYL4, TSR1, TSR2, TSR3,
TSSC4, TSSK3, TSSK6, TSTD2, TTBK1, TTBK2, TTC1, TTC13, TTC14, TTC16, TTC17, TTC19, TTC21A, TTC21B, TTC23, TTC23L, TTC27, TTC32, TTC33, TTC39A, TTC39B, TTC4, TTC5, TTC7A, TTC7B,
TTF1, TTI2, TTL, TTLL12, TTLL13, TTLL3, TTLL4, TTLL5, TTLL7, TTLL9, TTPAL, TUBA1A, TUBA1B, TUBA4A, TUBB, TUBB1, TUBB3, TUBB4B, TUBB8, TUBE1, TUBGCP2, TUBGCP3, TUBGCP4, TUBGCP5, TUFM,
TUFT1, TULP4, TUSC2, TUT1, TUT7, TWF1, TXLNA, TXLNG, TXNDC15, TXNDC17, TXNDC2, TXNDC9, TXNIP, TXNL1, TXNL4A, TXNL4B, TXNRD1, TXNRD2, TYK2, TYMS, TYW1, TYW1B, TYW2, TYW3, TYW5,
TZMP1, U2AF1L4, U2AF2, U2SURP, UAP1, UBA2, UBA6, UBA7, UBAC2, UBALD2, UBAP1, UBAP2, UBAP2L, UBASH3A, UBASH3B, UBC, UBE2B, UBE2D1, UBE2D2, UBE2D3, UBE2E1, UBE2E3, UBE2F, UBE2F-SCLY, UBE2H,
UBE2I, UBE2K, UBE2L3, UBE2N, UBE2O, UBE2Q1, UBE2R2, UBE2S, UBE2T, UBE2V1, UBE2V2, UBE2W, UBE2Z, UBE3C, UBE3D, UBE4A, UBFD1, UBIAD1, UBL5, UBL7, UBLCP1, UBN1, UBN2, UBP1, UBQLN1,
UBQLN2, UBR1, UBR2, UBR3, UBR4, UBR5, UBR7, UBTD1, UBTD2, UBTF, UBXN10, UBXN11, UBXN2A, UBXN4, UBXN6, UBXN7, UCHL3, UCHL5, UCKL1, UEVLD, UFC1, UFSP2, UGCG, UGGT1, UGGT2,
UHMK1, UHRF2, UIMC1, ULBP1, ULBP2, ULK3, ULK4, UNC119, UNC13D, UNC45A, UNC5B, UNC79, UNC93B1, UNK, UNKL, UPF3A, UPF3B, UPP1, UPP2, UQCC1, UQCC3, UQCC4, UQCC5, UQCC6, UQCR10,
UQCRB, UQCRC1, UQCRC2, UQCRQ, URGCP, URM1, UROD, UROS, USF1, USO1, USP10, USP11, USP12, USP14, USP2, USP20, USP21, USP25, USP27X, USP3, USP30, USP31, USP32, USP33, USP34,
USP35, USP36, USP37, USP38, USP39, USP4, USP42, USP47, USP49, USP53, USP54, USP6NL, USP8, USP9X, UTP14A, UTP15, UTP18, UTP20, UTP23, UTP25, UTP3, UTP6, UVRAG, UVSSA, VAC14,
VAMP1, VAMP2, VAMP4, VAMP7, VAMP8, VANGL1, VAPA, VAPB, VARS1, VARS2, VASN, VASP, VAT1, VCF1, VCL, VCP, VCPKMT, VDAC2, VDAC3, VEGFA, VEPH1, VEZF1, VEZT, VGF, VHL,
VILL, VIM, VIP, VIPAS39, VIRMA, VKORC1, VMA21, VMP1, VOPP1, VPS11, VPS13A, VPS13C, VPS13D, VPS18, VPS25, VPS26B, VPS26C, VPS28, VPS29, VPS33A, VPS33B, VPS36, VPS37A, VPS37D, VPS39,
VPS41, VPS45, VPS4B, VPS50, VPS51, VPS72, VPS8, VPS9D1, VRK1, VRK2, VRK3, VRTN, VSIG10, VSIG10L, VTA1, VWA5A, VWA7, VXN, WAC, WARS2, WASF1, WASHC2A, WASHC2C, WASHC3, WASL,
WBP1, WBP1L, WBP2, WDCP, WDFY1, WDFY2, WDFY3, WDHD1, WDR1, WDR11, WDR13, WDR18, WDR19, WDR24, WDR26, WDR27, WDR3, WDR31, WDR33, WDR36, WDR37, WDR4, WDR41, WDR43, WDR45,
WDR46, WDR47, WDR48, WDR5, WDR55, WDR59, WDR5B, WDR62, WDR64, WDR7, WDR70, WDR74, WDR75, WDR76, WDR77, WDR81, WDR82, WDR83, WDR83OS, WDR89, WDR91, WDTC1, WEE1, WHAMM, WHRN,
WIPF2, WIPI1, WIZ, WNK4, WNT2B, WNT3, WRAP53, WRAP73, WRN, WSB2, WT1, WTAP, WWC2, WWOX, XAB2, XIAP, XKR9, XPA, XPNPEP1, XPNPEP3, XPO1, XPO5, XPO7, XPOT, XPR1,
XRCC2, XRCC3, XRCC5, XRCC6, XRN1, XRRA1, XTBD1, XXYLT1, XYLB, YAE1, YAF2, YARS1, YBEY, YBX1, YDJC, YIF1A, YIF1B, YIPF2, YIPF5, YIPF6, YJU2, YJU2B, YKT6, YLPM1, YME1L1,
YOD1, YPEL1, YPEL2, YPEL4, YPEL5, YTHDC1, YTHDC2, YTHDF2, YWHAB, YWHAE, YY1, YY1AP1, ZBED11, ZBED6, ZBED8, ZBED8L, ZBTB10, ZBTB11, ZBTB12, ZBTB14, ZBTB17, ZBTB18, ZBTB20, ZBTB21, ZBTB22,
ZBTB26, ZBTB33, ZBTB35, ZBTB37, ZBTB38, ZBTB41, ZBTB43, ZBTB44, ZBTB47, ZBTB48, ZBTB49, ZBTB9, ZC2HC1C, ZC3H10, ZC3H11A, ZC3H12A, ZC3H13, ZC3H3, ZC3H4, ZC3H7A, ZC3H7B, ZC3H8, ZC3HC1, ZCCHC10, ZCCHC17,
ZCCHC2, ZCCHC24, ZCCHC4, ZCCHC8, ZCCHC9, ZCRB1, ZCWPW1, ZDHHC1, ZDHHC14, ZDHHC16, ZDHHC20, ZDHHC24, ZDHHC5, ZDHHC7, ZEB1, ZEB2, ZER1, ZFAND1, ZFAND5, ZFAND6, ZFAT, ZFP1, ZFP14, ZFP30, ZFP36L1,
ZFP36L2, ZFP62, ZFP69, ZFP90, ZFPL1, ZFR, ZFX, ZFYVE1, ZFYVE16, ZFYVE19, ZFYVE21, ZFYVE26, ZFYVE27, ZFYVE28, ZFYVE9, ZGRF1, ZKSCAN1, ZKSCAN3, ZKSCAN4, ZKSCAN5, ZKSCAN8, ZMAT1, ZMAT2, ZMAT5, ZMIZ1,
ZMIZ2, ZMPSTE24, ZMYM3, ZMYM4, ZMYM5, ZMYND12, ZMYND19, ZNF10, ZNF100, ZNF106, ZNF107, ZNF117, ZNF12, ZNF121, ZNF136, ZNF14, ZNF142, ZNF143, ZNF146, ZNF155, ZNF16, ZNF160, ZNF165, ZNF169, ZNF17,
ZNF174, ZNF175, ZNF177, ZNF18, ZNF180, ZNF181, ZNF182, ZNF184, ZNF185, ZNF189, ZNF19, ZNF195, ZNF197, ZNF2, ZNF20, ZNF200, ZNF202, ZNF205, ZNF207, ZNF211, ZNF212, ZNF213, ZNF215, ZNF219, ZNF221,
ZNF222, ZNF223, ZNF224, ZNF225, ZNF227, ZNF23, ZNF232, ZNF235, ZNF236, ZNF239, ZNF24, ZNF248, ZNF25, ZNF250, ZNF251, ZNF253, ZNF254, ZNF257, ZNF26, ZNF260, ZNF263, ZNF266, ZNF268, ZNF273, ZNF274,
ZNF276, ZNF28, ZNF280A, ZNF280B, ZNF280C, ZNF280D, ZNF281, ZNF282, ZNF284, ZNF292, ZNF296, ZNF3, ZNF30, ZNF300, ZNF311, ZNF318, ZNF32, ZNF320, ZNF322, ZNF324, ZNF324B, ZNF331, ZNF335, ZNF337, ZNF33A,
ZNF34, ZNF341, ZNF343, ZNF35, ZNF350, ZNF354A, ZNF367, ZNF37A, ZNF383, ZNF384, ZNF385A, ZNF391, ZNF394, ZNF397, ZNF398, ZNF404, ZNF408, ZNF41, ZNF410, ZNF414, ZNF416, ZNF417, ZNF426, ZNF429, ZNF43,
ZNF432, ZNF436, ZNF438, ZNF443, ZNF444, ZNF446, ZNF451, ZNF460, ZNF468, ZNF473, ZNF474, ZNF485, ZNF490, ZNF493, ZNF501, ZNF502, ZNF507, ZNF510, ZNF511, ZNF511-PRAP1, ZNF512, ZNF514, ZNF517, ZNF518B, ZNF521,
ZNF524, ZNF526, ZNF529, ZNF540, ZNF543, ZNF546, ZNF548, ZNF551, ZNF552, ZNF554, ZNF557, ZNF558, ZNF559, ZNF561, ZNF562, ZNF565, ZNF566, ZNF567, ZNF569, ZNF57, ZNF570, ZNF571, ZNF572, ZNF573, ZNF574,
ZNF576, ZNF580, ZNF581, ZNF582, ZNF584, ZNF585A, ZNF585B, ZNF586, ZNF587, ZNF587B, ZNF589, ZNF593, ZNF595, ZNF599, ZNF600, ZNF607, ZNF608, ZNF609, ZNF611, ZNF613, ZNF614, ZNF615, ZNF616, ZNF619, ZNF620,
ZNF622, ZNF627, ZNF638, ZNF639, ZNF641, ZNF644, ZNF646, ZNF653, ZNF654, ZNF664, ZNF668, ZNF669, ZNF671, ZNF672, ZNF674, ZNF675, ZNF678, ZNF684, ZNF687, ZNF688, ZNF689, ZNF692, ZNF695, ZNF697, ZNF699,
ZNF7, ZNF70, ZNF700, ZNF701, ZNF706, ZNF707, ZNF713, ZNF714, ZNF721, ZNF74, ZNF747, ZNF749, ZNF75A, ZNF764, ZNF765, ZNF766, ZNF768, ZNF77, ZNF770, ZNF771, ZNF772, ZNF774, ZNF775, ZNF776, ZNF780A,
ZNF782, ZNF784, ZNF786, ZNF789, ZNF79, ZNF791, ZNF799, ZNF800, ZNF805, ZNF808, ZNF81, ZNF813, ZNF821, ZNF83, ZNF830, ZNF837, ZNF839, ZNF84, ZNF841, ZNF843, ZNF844, ZNF845, ZNF846, ZNF865, ZNF878,
ZNF879, ZNF888, ZNF891, ZNFX1, ZNHIT1, ZNHIT3, ZNHIT6, ZNRD2, ZPR1, ZRANB2, ZSCAN10, ZSCAN12, ZSCAN20, ZSCAN23, ZSCAN25, ZSCAN26, ZSCAN29, ZSCAN30, ZSCAN31, ZSCAN32, ZSCAN9, ZSWIM1, ZSWIM3, ZSWIM6, ZSWIM7,
ZSWIM8, ZSWIM9, ZW10, ZWILCH, ZWINT, ZYG11A, ZYX, ZZEF1, ZZZ3
